# 18625725-TableS1

Organism: Homo sapiens
Source: Harmonizome dataset GeneSigDB Published Gene Signatures
Set type: PubMedID
Association: gene-PubMedID associations by PubMedID of publication reporting gene signature
Measurement: association by data aggregation

Genes (257):
GINS2, FGA, ZBED10P, NRXN3, TUSC1, KIRREL2, ACVR2B, PRND, KLHL25, DAG1, FAAP100, ERG28, GRID1, RAB13, SMARCAL1, ZMYND12, SCG5, TFF2, PTGFR, PRRG4, RAPSN, BEAN1, CRYM, SPA17, ALKAL2,
TARBP2, CHD5, HTR6, KCNH8, C19orf73, RANBP3L, ODAM, CALY, PAG1, ELAVL3, TAB1, PSMB4, KLC3, TOM1L1, HNRNPK, TIRAP, SCIN, ADCY2, IL17RD, GPR68, HELQ, PPIF, CLSPN, ACO1, PIGO,
ODAD3, ACTL7B, PDLIM5, GOLM1, SCNN1D, COL4A2, MBOAT7, TRIM63, TGFBRAP1, CHD2, UBE2QL1, TMEM127, SLC10A1, SMTNL1, ADGRF5, NPFF, SHC2, PPP1R1B, FRAS1, MPP3, ZNF296, ARPC5, SWSAP1, PCBD2, CD9,
BABAM2, PODXL, SH3KBP1, H2AC8, VCPKMT, RGS20, PNCK, L1CAM, ENDOG, PPOX, SLC4A11, MFSD12, LMCD1, SPRY1, IGFBP3, ADGRD1, LIMCH1, COL1A2, CLSTN2, NTS, TBATA, HBEGF, TTLL10, PSEN1, PEX11A,
PAX1, SDF4, CPEB4, DRC3, CHMP7, S100A1, DTX3L, HCN4, PBXIP1, ELMO3, GRIP1, SUPT6H, FHIP2A, UPK1A, TICAM1, INO80E, FAM3A, KCNG4, B4GALT6, PLCL1, SSR3, RPGRIP1, SSTR5, SAR1A, C1orf226,
PACSIN1, CHMP5, TUBB4A, SERPINI1, GSTK1, DYNC1LI1, UAP1, CCT5, CRB3, ADGRL3, CST5, RNF145, PSMD9, ID1, ACTL8, RHOJ, GABRA3, UBAC2, NSMCE3, NPY, SVIL, ANAPC15, ATP6AP2, RSRP1, BCL2L1,
ADGRF4, USP39, CCDC78, RAB3B, C1QTNF5, C1orf50, TSPAN5, TMEM14C, PAPPA2, DSCC1, CLEC4F, SIRPA, TRAPPC13, WNT2B, SIVA1, HBG2, SLC52A2, RAB11FIP3, COL2A1, SLC35B4, SPSB1, PDZD4, MISO1, CHD7, PPP2R5D,
RNF139, BORCS8-MEF2B, NTMT1, KDR, CORO6, ZBTB9, FLT3LG, TNC, COL6A1, CLTCL1, ICAM4, PKD1, ID3, SDHAF4, EPB41L1, CCNQ, SYTL4, KIF27, EFHD2, FSTL4, SEMA4F, AKAP8L, CRIM1, COPA, BTC,
POLD1, MOCS3, TBC1D22A, KCNK15, S100A9, SCNN1A, FGF17, GSDMA, OSBPL2, CACNG5, TAMALIN, ZNF880, ZNF346, SEPTIN11, RAPGEF4, DOLK, LOXL4, NOXA1, HMMR, DAPP1, ATP5F1D, NSMCE4A, WNT3A, FAM161A, RELL2,
SOX9, CNGA4, SLC25A43, CELSR1, TGFBR1, GLB1L2, NOC2L, CDR1, GLMP, CASS4, KIAA1328, CADPS, TRAPPC5, S100A4, R3HDM4, FNBP1, SMAD6, LPAR3, FBXO34, SYNE1, MYCBPAP, CRACD, PRKAB2, CD38, LRP2,
TNFRSF10B, TPD52L2, DRD4, MRPL48, C12orf76, EEF2KMT, SLC68A1

Study: PMID:18625725
Link: http://genesigdb.org/genesigdb/signaturedetail.jsp?signatureId=18625725-TableS1
